Protein geranylgeranyltransferase type I subunits (PGGT1)
Homo sapiens, HGNC gene groups

Protein geranylgeranyltransferase type I (GGTase-I) transfers a geranylgeranyl group to the cysteine residue of candidate proteins containing a carboxyl-terminal CAAX (C, cysteine; A, aliphatic amino acid; X, any amino acid) motif in which the 'X' residue is leucine. The enzyme is composed of a 48-kilodalton alpha subunit and a 43-kilodalton beta subunit. Peptides isolated from the alpha subunit of GGTase-I were shown to be identical with the alpha subunit of a related enzyme, protein farnesyltransferase. References: PMID:8106351.

Identifier: HGNC group 3623
Parent terms: subgroup of Protein prenyltransferases

Members (2):
- FNTA (farnesyltransferase, CAAX box, subunit alpha)
- PGGT1B (protein geranylgeranyltransferase type I subunit beta)
